# archaeal or bacterial-type flagellum-dependent cell motility

Organism: Escherichia coli K-12
Source: Gene Ontology annotations
Aspect: biological process
Evidence codes: IEA electronic annotation

Cell motility due to movement of bacterial- or archaeal-type flagella.

Genes annotated directly (3):
- fliE (flagellar protein FliE): involved in, IEA
- flgI (flagellar P-ring protein): involved in, IEA
- flgH (flagellar L-ring protein): involved in, IEA

Further genes annotated to more specific terms (53):
fliI, ycgR, fliQ, ymfA, flgF, fliK, flgB, flgA, rpoC, cheY, fliC, fliA, uspE, flhB, ydgA, fliR, fliG, rpoB, fliD, ydcZ, flhA, yfgJ, fliM, flgC, fliF,
yciG, fliN, yneE, motB, preA, flgG, fliO, fliS, fliL, AllF, fliJ, pgrR, fliP, yehP, flgL, motA, rpoZ, ybiA, rpoA, flgJ, fliH, yqaA, ycdY, fliT, yfiR,
ycdX, flgE, cheZ

Identifier: GO:0097588
Parent terms: is a cilium or flagellum-dependent cell motility
Child terms with annotated genes: bacterial-type flagellum-dependent cell motility (56)
